Organism: Mus musculus
Source: miEAA, GO Annotations indirect mature

microRNAs (4):
- mmu-miR-181b-5p
- mmu-miR-23a-5p
- mmu-miR-503-5p
- mmu-miR-706

microRNA set: cysteine-type endopeptidase activity involved in execution phase of apoptosis (GO:0097200)
